Compound: alsterpaullone
Species: Homo sapiens
Database: DSigDB
Evidence: PubChem bioassay activity

Targets (13):
- CFTR (CF transmembrane conductance regulator)
- IL1B (interleukin 1 beta)
- NCOA2 (nuclear receptor coactivator 2)
- NCOA3 (nuclear receptor coactivator 3)
- NFE2L2 (NFE2 like bZIP transcription factor 2): Potency 2.3109 uM
- NR2E3 (nuclear receptor subfamily 2 group E member 3)
- NR2F2 (nuclear receptor subfamily 2 group F member 2)
- OPRD1 (opioid receptor delta 1)
- OPRM1 (opioid receptor mu 1)
- SMAD3 (SMAD family member 3): Potency 0.1636 uM; Potency 0.5012 uM; Potency 1.2995 uM
- SMARCA2 (SWI/SNF related BAF chromatin remodeling complex subunit ATPase 2)
- STK33 (serine/threonine kinase 33)
- TDP1 (tyrosyl-DNA phosphodiesterase 1): Potency 1.8356 uM
